# Transcription termination

Organism: Homo sapiens
Source: Human Protein Atlas

Genes (8):
- MTERF1 (mitochondrial transcription termination factor 1)
- CAVIN1 (caveolae associated protein 1)
- XRN2 (5'-3' exoribonuclease 2)
- TTF2 (transcription termination factor 2)
- ZC3H4 (zinc finger CCCH-type containing 4)
- WDR82 (WD repeat domain 82)
- TTF1 (transcription termination factor 1)
- DHX9 (DExH-box helicase 9)
